Organism: Homo sapiens
Source: Probes & Drugs

Targets (14):
- ALDH1A1 (aldehyde dehydrogenase 1 family member A1): biochemical pActivity 4.4
- ALOX15 (arachidonate 15-lipoxygenase): biochemical pActivity 4.7
- FFP: biochemical pActivity 4.55
- HPGD (15-hydroxyprostaglandin dehydrogenase): biochemical pActivity 4.45
- HSD17B10 (hydroxysteroid 17-beta dehydrogenase 10): biochemical pActivity 4.7
- HTT (huntingtin): biochemical pActivity 4.9
- LMNA (lamin A/C): biochemical pActivity 4.88
- MAOA (monoamine oxidase A): cellular pActivity 4.97
- MAOB (monoamine oxidase B): cellular pActivity 4.23
- MAPK1 (mitogen-activated protein kinase 1): biochemical pActivity 4.85
- MAPT (microtubule associated protein tau): biochemical pActivity 4.95
- RORC (RAR related orphan receptor C): biochemical pActivity 5.0
- RXRA (retinoid X receptor alpha): antagonist; drug target
- TSHR (thyroid stimulating hormone receptor): biochemical pActivity 5.7

Compound: dantron
